# TG(22:5(4Z,7Z,10Z,13Z,16Z)/14:0/22:5(7Z,10Z,13Z,16Z,19Z))

Organism: Homo sapiens
Source: Harmonizome dataset HMDB Metabolites of Enzymes
Set type: metabolite
Association: protein-metabolite associations by manual literature curation
Measurement: association by literature curation

Genes (34):
LIPC, LIPA, CES1, LIPG, APOE, PNPLA3, MOGAT1, SLC27A1, LIPE, PNLIPRP2, APOB, PNLIP, APOA5, DGAT2, CETP, MGLL, APOA4, CEL, MOGAT2, MOGAT3, APOA1, CPT2, P4HB, MTTP, PNPLA4,
PLB1, LIPF, LPL, PNLIPRP1, CPT1B, DGAT1, APOC3, CD36, CPT1A

Link: http://www.hmdb.ca/metabolites/HMDB54914
